microRNA set: ARID2
Species: Homo sapiens
Database: miEAA, NPInter mature

microRNAs (111):
hsa-miR-125a-3p, hsa-miR-125b-5p, hsa-miR-126-3p, hsa-miR-1267, hsa-miR-1271-3p, hsa-miR-129-5p, hsa-miR-1298-5p, hsa-miR-130b-3p, hsa-miR-133b, hsa-miR-135b-5p, hsa-miR-138-2-3p, hsa-miR-143-3p, hsa-miR-144-3p, hsa-miR-146a-3p, hsa-miR-146b-3p, hsa-miR-148a-3p, hsa-miR-151a-3p, hsa-miR-154-3p, hsa-miR-155-3p, hsa-miR-15b-5p, hsa-miR-16-1-3p, hsa-miR-182-3p, hsa-miR-18a-3p, hsa-miR-18b-3p, hsa-miR-190b-5p,
hsa-miR-196b-3p, hsa-miR-199a-5p, hsa-miR-199b-5p, hsa-miR-19a-3p, hsa-miR-19b-1-5p, hsa-miR-19b-2-5p, hsa-miR-200b-3p, hsa-miR-200c-3p, hsa-miR-204-3p, hsa-miR-205-3p, hsa-miR-21-3p, hsa-miR-211-3p, hsa-miR-218-1-3p, hsa-miR-218-2-3p, hsa-miR-219a-5p, hsa-miR-22-3p, hsa-miR-299-3p, hsa-miR-3064-3p, hsa-miR-3129-5p, hsa-miR-3157-5p, hsa-miR-3167, hsa-miR-3168, hsa-miR-3171, hsa-miR-320a-3p, hsa-miR-320b,
hsa-miR-320c, hsa-miR-320d, hsa-miR-330-3p, hsa-miR-335-3p, hsa-miR-338-3p, hsa-miR-340-5p, hsa-miR-34a-3p, hsa-miR-34c-5p, hsa-miR-3529-5p, hsa-miR-369-3p, hsa-miR-374a-3p, hsa-miR-374b-3p, hsa-miR-374c-5p, hsa-miR-376c-3p, hsa-miR-379-3p, hsa-miR-382-5p, hsa-miR-410-3p, hsa-miR-425-3p, hsa-miR-4263, hsa-miR-4277, hsa-miR-429, hsa-miR-4319, hsa-miR-4458, hsa-miR-449a, hsa-miR-449b-3p,
hsa-miR-4500, hsa-miR-455-3p, hsa-miR-4770, hsa-miR-4782-5p, hsa-miR-487a-3p, hsa-miR-488-3p, hsa-miR-489-3p, hsa-miR-497-3p, hsa-miR-506-3p, hsa-miR-513b-5p, hsa-miR-520d-5p, hsa-miR-526b-3p, hsa-miR-532-3p, hsa-miR-545-3p, hsa-miR-548p, hsa-miR-568, hsa-miR-573, hsa-miR-576-3p, hsa-miR-582-3p, hsa-miR-587, hsa-miR-589-3p, hsa-miR-590-3p, hsa-miR-595, hsa-miR-607, hsa-miR-6088,
hsa-miR-613, hsa-miR-624-3p, hsa-miR-645, hsa-miR-655-3p, hsa-miR-656-3p, hsa-miR-668-3p, hsa-miR-7-2-3p, hsa-miR-876-5p, hsa-miR-9-3p, hsa-miR-9-5p, hsa-miR-96-5p
